# Fetal Development-L1-Microglia

Organism: Homo sapiens
Source: Enrichr library Azimuth 2023
Set type: marker genes of a cell type
Resource: https://azimuth.hubmapconsortium.org/

Genes (9):
FRMD4A, IPCEF1, SLC9A9, ITPR2, DOCK8, APBB1IP, DOCK4, SFMBT2, SPP1
